# RNA Polymerase III Abortive And Retractive Initiation

Organism: Homo sapiens
Source: Harmonizome dataset Reactome Pathways 2024
Set type: pathway
Association: protein-pathway associations from curated pathways
Measurement: association by literature curation

Genes (41):
BDP1, BRF1, BRF2, CRCP, GTF3A, GTF3C1, GTF3C2, GTF3C3, GTF3C4, GTF3C5, GTF3C6, NFIA, NFIB, NFIC, NFIX, POLR1C, POLR1D, POLR2E, POLR2F, POLR2H, POLR2K, POLR2L, POLR3A, POLR3B, POLR3C,
POLR3D, POLR3E, POLR3F, POLR3G, POLR3GL, POLR3H, POLR3K, POU2F1, SNAPC1, SNAPC2, SNAPC3, SNAPC4, SNAPC5, SSB, TBP, ZNF143

Link: https://reactome.org/PathwayBrowser/#/R-HSA-749476
